Organism: Rattus norvegicus
Source: Rat Genome Database Pathway Ontology annotations
Evidence codes: IDA direct assay; ISO sequence orthology

Genes annotated directly (1):
- Glul (glutamate-ammonia ligase): IDA PMID:28323; IDA PMID:4403443; ISO from SMPDB

Genes annotated directly: ISO from SMPDB (22):
Gss, Nadsyn1, Aldh4a1, Gnpnat1, Cad, Abat, Gclm, Gad1, Gclc, Gmps, Gsr, Got2, Nagk, Qars1, Ppat, Cps1, Gfpt1, Glud1, Ears2, Aldh5a1, Gls2, Gpt

Pathway: glutamic acid/glutamate metabolic pathway
Those metabolic reactions involved in the synthesis, utilization and/or degradation glutamic acid/glutamate. Glutamate is the major excitatory neurotransmitter.
Identifier: PW:0000027
Parent terms: is a excitatory neurotransmitter metabolic pathway; is a hydrophilic amino acid metabolic pathway
